# MECOM (MDS1 and EVI1 complex locus)

Organism: Homo sapiens
Source: ChEA3 tissue library, lung
Content: genes co-expressed with the factor in samples of this tissue

Co-expressed genes (300):
UNC13B, USP54, NR3C2, MAOA, NDNF, MAGI3, GAB1, PTPN13, ITGB6, NHSL1, FREM2, PARM1, SORBS2, LIFR, CFI, AHCYL2, FGFR2, CADPS2, BLTP1, CFTR, CACHD1, ADGRF5, RNF180, MAST4, ATP11A,
GUCY1A2, SFTA3, TMPRSS2, SPATA6, FNIP2, SECISBP2L, FAM184A, COL21A1, ANKRD50, BMP3, KANSL1L, COBLL1, UTRN, RALGAPA2, FAM20A, MYO5C, WDFY3, RAPGEF5, OCLN, FCHO2, HIPK3, AXIN2, GPD1L, SLC34A2, SHROOM4,
TMTC2, KITLG, RP11-255H23.2, SCN7A, SLC4A4, FGD4, AFDN, ROS1, PRDM6, MUC1, IRX5, GAREM1, C1orf116, AHR, AASS, LRRK2, KIAA1217, FLRT3, INSR, SLC15A2, PPP1R13B, MPZL2, DDX17, NEDD4L, RNF145,
ZNF704, SH3YL1, PTPRD, SNX30, ESRP2, PDZD2, ARHGEF38, PLXNA2, AQP4, PATJ, DLC1, BMPR2, DOP1A, TANC1, MEOX2, KDR, EPB41L5, SYNE1, HMCN1, WSB1, ATP13A4, MPP7, MAGI1, ITGA9, CD302,
GATA6, CNTN3, ZC3H11A, SHROOM3, RBMS3, LMO7, BMP5, DYRK1A, KIDINS220, CLDN18, ZNF608, ATP2C2, CTSH, ROBO2, SELENBP1, FRY, CYP4Z1, ITPR1, YAP1, ARHGEF12, MACF1, RSPO2, SLC26A9, ZNF385B, EFCAB14,
CGNL1, NAPSA, ITGA8, PLEKHG1, SNX25, PTPRG, MYO1D, SMARCA5, PREX2, SLK, SH3D19, CASD1, CYB5A, ARSD, ARHGAP31, RASL12, HNMT, TCF4, LAMA2, ZNF204P, GOLGB1, EDNRA, FAT4, HSD17B4, TMT1A,
CPM, ABCA8, C9orf152, CXCL17, VWA2, CCDC186, SORBS1, SMAD4, CTNND1, ARFGEF3, ATP8A1, FILIP1, AGR3, ARRDC3, GUCY1A1, PLXDC2, MBNL2, PARP14, NPNT, SPON1, A2M, FREM1, VPS13D, HHIP, PRDM16,
ABCA3, NFIB, DOCK9, AKAP13, STAM2, CYP4Z2P, COLEC12, AFF1, HLF, SPG11, GPC4, APLNR, ANOS1, PIEZO2, SFTPB, NIPAL2, ZBTB44, ACOX1, SFTA2, SENP6, PIGR, FAM13C, ETV1, CDKL2, GPC3,
SPRED1, TCIM, SLC25A36, FHDC1, ACADL, CYP4X1, PRR15L, MMP28, SGMS2, ZNF91, RPS6KA2, NYNRIN, PPP1R12B, NFIA, DPYSL2, SETBP1, SESN3, RUFY3, ADH1B, COL6A6, TAPT1, KLHL24, MTARC2, CACNA2D2, ADGRL2,
KCNS3, RAB11FIP1, BAZ2B, PCDH12, LRIG1, LAMP3, CDC42BPA, ENPEP, TMEM163, RBPMS, FNBP1L, DOCK4, IL33, KCTD12, NEDD9, CHD9, GNAQ, CTSE, ZNF254, ZNF423, NKD1, RNASE1, DAAM2, MARF1, MYO6,
WIF1, ETV5, CD93, CAPN8, ABHD2, RBM5, WDR19, WNT2, ELAPOR2, KIAA0319L, AKAP11, EVI5, SELENOP, ATP1B1, DHCR24, TBX4, GTF2IRD2B, ERN2, ANKRD6, GANC, IL1R1, LNX2, ANK3, USP53, NEBL,
IGSF10, ZDHHC21, TNS1, TLE2, UBL3, TMEM125, NBEAL1, ADGRB3, PEG3, UBR3, C3, SLC25A27, SLCO4C1, HECTD2, PHACTR2, SESTD1, FAM13A, RNF128, AKAP9, FMO5, CAPN9, KIAA0408, ASAP3, TSPAN12, RABGAP1
